Organism: Homo sapiens
Source: Rat Genome Database disease ontology annotations
Evidence codes: EXP inferred from experiment; IAGP association of genotype and phenotype; ISO sequence orthology; ISS sequence or structural similarity

Genes annotated directly (6):
- CLDN9 (claudin 9): IAGP from ClinVar PMID:30311386
- DIAPH1 (diaphanous related formin 1): IAGP from ClinVar PMID:30311386
- FOXI1 (forkhead box I1): EXP from CTD; IAGP from ClinVar PMID:25741868; ISS from MouseDO
- KCNJ10 (potassium inwardly rectifying channel subfamily J member 10): EXP from CTD; IAGP from ClinVar PMID:19289823; IAGP from ClinVar PMID:22612257; 1 more
- OTOF (otoferlin): IAGP from ClinVar PMID:30311386
- SLC26A4 (solute carrier family 26 member 4): EXP from CTD PMID:10644529; IAGP from ClinVar; IAGP from OMIM; 105 more

Disease: Pendred syndrome
A syndrome characterized by bilateral prelingual sensorineural hearing loss and euthyroid goiter and that has material basis in homozygous or compound heterozygous mutation in the SLC26A4 gene on chromosome 7q.
Identifier: DOID:0060744
Synonyms: autosomal recessive sensorineural hearing impairment and goiter; congenital hypothyroidism due to dyshormonogenesis, 2B; deafness with goiter; genetic defect in thyroid hormonogenesis 2B; Goiter-deafness syndrome; PDS
Parent terms: is a autosomal recessive disease; is a familial thyroid dyshormonogenesis; is a sensorineural hearing loss; is a nodular goiter; is a syndrome
